# doxepin pharmacokinetics pathway

Organism: Homo sapiens
Source: Rat Genome Database Pathway Ontology annotations
Evidence codes: EXP inferred from experiment

The pathway of processing - absorption, distribution, metabolism or elimination - of doxepin. Genetic variations can result in changes in the availability of the drug.

Genes annotated directly: EXP from SMPDB (5):
- CYP3A4 (cytochrome P450 family 3 subfamily A member 4)
- CYP2C19 (cytochrome P450 family 2 subfamily C member 19)
- CYP2C9 (cytochrome P450 family 2 subfamily C member 9)
- CYP1A2 (cytochrome P450 family 1 subfamily A member 2)
- CYP2D6 (cytochrome P450 family 2 subfamily D member 6 (gene/pseudogene))

Identifier: PW:0002311
Parent terms: is a doxepin drug pathway
